Organism: Danio rerio
Source: FishEnrichr library GO Biological Process GeneRIF
Set type: genes linked to the term through PubMed papers that mention both

Genes (9):
abcb10, asz1, gbf1, lzts2a, nrl, reep6, sec23a, slc7a7, ticam1

Gene list: leucine transport (GO:0015820)
